# nucleus-vacuole junction

Organism: Drosophila melanogaster
Source: Gene Ontology annotations
Aspect: cellular component
Evidence codes: IBA biological aspect of ancestor

An organelle membrane contact site formed between the vacuole membrane and the outer nuclear membrane. In S. cerevisiae these contacts are mediated through direct physical interaction between Vac8p and Nvj1p.

Genes annotated directly (1):
- Vps15 (Vacuolar protein sorting 15): is active in, IBA

Identifier: GO:0071561
Synonyms: nucleus-vacuole membrane contact site; NV junction; NVJ
Parent terms: is a organelle membrane contact site
